ubisch body
Homo sapiens, Harmonizome dataset COMPARTMENTS Text-mining Protein Localization Evidence Scores

A small, granular structure that is found in the extracellular matrix of cell of the secretory tapetal layer that surrounds developing pollen grains. Ubisch bodies have a sporopollenin coat, are attached to the peritapetal wall, and may play a role in pollen development. (Gene Ontology, GO_0070645)

Set type: cellular component
Association: protein-cellular component associations from automated text-mining of biomedical literature
Measurement: association by text-mining

Genes (20):
ZNF77, LSM4, SDCBP, PARVA, LOXL1, LAX1, CD82, ASPH, ZNF135, IVD, CADM1, GP2, MLANA, PDHA1, GSR, THY1, HBA1, CD68, HBA2, NOTCH1
